microRNA set: Carcinoma ehrlich tumor
Species: Homo sapiens
Database: miEAA, MNDR precursor

microRNAs (410):
hsa-let-7d hsa-let-7e hsa-let-7g hsa-let-7i hsa-mir-100 hsa-mir-106a hsa-mir-106b hsa-mir-107 hsa-mir-10a hsa-mir-10b hsa-mir-1179 hsa-mir-1180 hsa-mir-1181 hsa-mir-1183 hsa-mir-1202 hsa-mir-1207 hsa-mir-122 hsa-mir-1224 hsa-mir-1227 hsa-mir-1228 hsa-mir-1229 hsa-mir-1231 hsa-mir-1234 hsa-mir-1236 hsa-mir-1245a
hsa-mir-1245b hsa-mir-1246 hsa-mir-1247 hsa-mir-1249 hsa-mir-1256 hsa-mir-1258 hsa-mir-125a hsa-mir-126 hsa-mir-1260a hsa-mir-1266 hsa-mir-127 hsa-mir-1271 hsa-mir-1273c hsa-mir-1275 hsa-mir-1286 hsa-mir-1287 hsa-mir-1290 hsa-mir-1293 hsa-mir-1296 hsa-mir-1297 hsa-mir-1299 hsa-mir-1301 hsa-mir-1303 hsa-mir-1305 hsa-mir-130a
hsa-mir-130b hsa-mir-132 hsa-mir-1322 hsa-mir-1323 hsa-mir-134 hsa-mir-135b hsa-mir-136 hsa-mir-137 hsa-mir-139 hsa-mir-140 hsa-mir-141 hsa-mir-142 hsa-mir-143 hsa-mir-144 hsa-mir-145 hsa-mir-1469 hsa-mir-146a hsa-mir-146b hsa-mir-1471 hsa-mir-147a hsa-mir-147b hsa-mir-148a hsa-mir-148b hsa-mir-149 hsa-mir-150
hsa-mir-151a hsa-mir-151b hsa-mir-152 hsa-mir-154 hsa-mir-155 hsa-mir-15a hsa-mir-15b hsa-mir-17 hsa-mir-181c hsa-mir-181d hsa-mir-182 hsa-mir-1827 hsa-mir-183 hsa-mir-184 hsa-mir-185 hsa-mir-186 hsa-mir-187 hsa-mir-188 hsa-mir-18a hsa-mir-18b hsa-mir-1909 hsa-mir-190a hsa-mir-190b hsa-mir-191 hsa-mir-1915
hsa-mir-192 hsa-mir-193a hsa-mir-193b hsa-mir-194-1 hsa-mir-195 hsa-mir-196b hsa-mir-197 hsa-mir-198 hsa-mir-199b hsa-mir-19a hsa-mir-200c hsa-mir-202 hsa-mir-204 hsa-mir-205 hsa-mir-206 hsa-mir-208a hsa-mir-208b hsa-mir-20a hsa-mir-20b hsa-mir-21 hsa-mir-210 hsa-mir-211 hsa-mir-2110 hsa-mir-212 hsa-mir-214
hsa-mir-215 hsa-mir-216a hsa-mir-216b hsa-mir-217 hsa-mir-22 hsa-mir-221 hsa-mir-222 hsa-mir-223 hsa-mir-224 hsa-mir-2355 hsa-mir-23a hsa-mir-23b hsa-mir-25 hsa-mir-26b hsa-mir-27a hsa-mir-27b hsa-mir-28 hsa-mir-2861 hsa-mir-296 hsa-mir-297 hsa-mir-298 hsa-mir-299 hsa-mir-29a hsa-mir-29c hsa-mir-300
hsa-mir-301a hsa-mir-301b hsa-mir-302a hsa-mir-302b hsa-mir-302c hsa-mir-302d hsa-mir-302e hsa-mir-302f hsa-mir-30a hsa-mir-30b hsa-mir-30d hsa-mir-30e hsa-mir-31 hsa-mir-3148 hsa-mir-3151 hsa-mir-3163 hsa-mir-3186 hsa-mir-3196 hsa-mir-32 hsa-mir-320a hsa-mir-320e hsa-mir-323a hsa-mir-323b hsa-mir-324 hsa-mir-325
hsa-mir-326 hsa-mir-328 hsa-mir-330 hsa-mir-331 hsa-mir-335 hsa-mir-337 hsa-mir-338 hsa-mir-339 hsa-mir-33a hsa-mir-33b hsa-mir-340 hsa-mir-342 hsa-mir-345 hsa-mir-346 hsa-mir-34a hsa-mir-34b hsa-mir-34c hsa-mir-361 hsa-mir-362 hsa-mir-363 hsa-mir-365a hsa-mir-365b hsa-mir-367 hsa-mir-369 hsa-mir-370
hsa-mir-371a hsa-mir-372 hsa-mir-373 hsa-mir-374a hsa-mir-374b hsa-mir-376b hsa-mir-376c hsa-mir-377 hsa-mir-378a hsa-mir-378b hsa-mir-378c hsa-mir-378e hsa-mir-378f hsa-mir-378g hsa-mir-378h hsa-mir-378i hsa-mir-379 hsa-mir-381 hsa-mir-382 hsa-mir-383 hsa-mir-384 hsa-mir-3940 hsa-mir-409 hsa-mir-410 hsa-mir-411
hsa-mir-421 hsa-mir-422a hsa-mir-423 hsa-mir-424 hsa-mir-425 hsa-mir-4257 hsa-mir-429 hsa-mir-4306 hsa-mir-431 hsa-mir-432 hsa-mir-433 hsa-mir-448 hsa-mir-449a hsa-mir-449b hsa-mir-449c hsa-mir-450b hsa-mir-451a hsa-mir-451b hsa-mir-452 hsa-mir-454 hsa-mir-455 hsa-mir-483 hsa-mir-484 hsa-mir-485 hsa-mir-487a
hsa-mir-487b hsa-mir-488 hsa-mir-489 hsa-mir-490 hsa-mir-491 hsa-mir-492 hsa-mir-493 hsa-mir-494 hsa-mir-495 hsa-mir-497 hsa-mir-498 hsa-mir-499a hsa-mir-499b hsa-mir-500a hsa-mir-500b hsa-mir-501 hsa-mir-502 hsa-mir-503 hsa-mir-504 hsa-mir-505 hsa-mir-506 hsa-mir-507 hsa-mir-508 hsa-mir-510 hsa-mir-511
hsa-mir-513b hsa-mir-513c hsa-mir-517a hsa-mir-517c hsa-mir-518b hsa-mir-518c hsa-mir-518e hsa-mir-518f hsa-mir-519b hsa-mir-519c hsa-mir-519d hsa-mir-519e hsa-mir-520a hsa-mir-520b hsa-mir-520c hsa-mir-520d hsa-mir-520e hsa-mir-520f hsa-mir-520g hsa-mir-520h hsa-mir-522 hsa-mir-523 hsa-mir-524 hsa-mir-525 hsa-mir-526b
hsa-mir-527 hsa-mir-532 hsa-mir-539 hsa-mir-542 hsa-mir-544a hsa-mir-544b hsa-mir-545 hsa-mir-548b hsa-mir-548c hsa-mir-551a hsa-mir-552 hsa-mir-557 hsa-mir-561 hsa-mir-564 hsa-mir-567 hsa-mir-569 hsa-mir-570 hsa-mir-571 hsa-mir-572 hsa-mir-574 hsa-mir-575 hsa-mir-577 hsa-mir-582 hsa-mir-583 hsa-mir-584
hsa-mir-589 hsa-mir-590 hsa-mir-591 hsa-mir-592 hsa-mir-593 hsa-mir-595 hsa-mir-596 hsa-mir-598 hsa-mir-599 hsa-mir-600 hsa-mir-601 hsa-mir-602 hsa-mir-603 hsa-mir-605 hsa-mir-608 hsa-mir-610 hsa-mir-611 hsa-mir-612 hsa-mir-614 hsa-mir-615 hsa-mir-616 hsa-mir-617 hsa-mir-619 hsa-mir-621 hsa-mir-622
hsa-mir-624 hsa-mir-625 hsa-mir-627 hsa-mir-628 hsa-mir-629 hsa-mir-630 hsa-mir-632 hsa-mir-633 hsa-mir-635 hsa-mir-636 hsa-mir-637 hsa-mir-638 hsa-mir-640 hsa-mir-641 hsa-mir-642a hsa-mir-642b hsa-mir-646 hsa-mir-647 hsa-mir-648 hsa-mir-650 hsa-mir-652 hsa-mir-654 hsa-mir-655 hsa-mir-657 hsa-mir-658
hsa-mir-659 hsa-mir-660 hsa-mir-661 hsa-mir-662 hsa-mir-663a hsa-mir-663b hsa-mir-668 hsa-mir-671 hsa-mir-675 hsa-mir-708 hsa-mir-711 hsa-mir-718 hsa-mir-744 hsa-mir-758 hsa-mir-760 hsa-mir-765 hsa-mir-766 hsa-mir-767 hsa-mir-769 hsa-mir-873 hsa-mir-874 hsa-mir-885 hsa-mir-922 hsa-mir-92b hsa-mir-93
hsa-mir-933 hsa-mir-935 hsa-mir-938 hsa-mir-942 hsa-mir-944 hsa-mir-95 hsa-mir-96 hsa-mir-98 hsa-mir-99a hsa-mir-99b
